anterior outer longitudinal muscle left
Caenorhabditis elegans, Alliance of Genome Resources curated wild-type expression

Anterior outer longitudinal male muscle

Identifier: WBbt:0003792
Parent terms: is a outer logitudinal muscle

Genes expressed here (1):
- unc-45 (UNC-45/Cro1/She4 central domain-containing protein): (Nematoda Life Stage, in situ reporter) PMID:10648570
